# Neural_arch

Organism: Homo sapiens
Source: Enrichr library Jensen TISSUES
Set type: genes or proteins expressed in a tissue or cell type
Resource: http://tissues.jensenlab.org/

Genes (9):
- DNM3OS (DNM3 opposite strand/antisense RNA)
- FLNB (filamin B)
- IDH1 (isocitrate dehydrogenase (NADP(+)) 1)
- IDH2 (isocitrate dehydrogenase (NADP(+)) 2)
- KTN1 (kinectin 1)
- PAX1 (paired box 1)
- PAX9 (paired box 9)
- SCARA5 (scavenger receptor class A member 5)
- UNCX (UNC homeobox)
